origin recognition complex
Aspergillus nidulans FGSC A4, Gene Ontology annotations

A multisubunit complex that is located at the replication origins of a chromosome.

Identifier: GO:0000808
Synonyms: ORC; origin of replication recognition complex
Parent terms: is a protein-containing complex; part of chromosome
Child terms with annotated genes: nuclear origin of replication recognition complex (5)
Aspect: cellular component
Evidence codes: IEA electronic annotation

Genes annotated directly (3):
- ANIA_10072 (origin of replication complex subunit 5 family protein): part of, IEA
- ANIA_07723 (origin recognition complex subunit 2): part of, IEA
- ANIA_05892 (origin recognition complex subunit 4): part of, IEA

Further genes annotated to more specific terms (2):
ANIA_01207, ANIA_01435
